Organism: Drosophila melanogaster
Source: Alliance of Genome Resources disease annotations
Evidence codes: IEA electronic annotation

Associated genes (1):
- Raf (Raf oncogene): implicated via orthology, IEA based on BRAF (Hsa)

Disease: Noonan syndrome 7
A Noonan syndrome that has material basis in heterozygous mutation in the BRAF gene.
Identifier: DOID:0060585
Synonyms: NS7
Parent terms: is a autosomal dominant disease; is a Noonan syndrome
